# dihydrolipoamide branched chain acyltransferase activity

Organism: Aspergillus nidulans FGSC A4
Source: Gene Ontology annotations
Aspect: molecular function
Evidence codes: IBA biological aspect of ancestor

Catalysis of the reaction: N(6)-[(R)-dihydrolipoyl]-L-lysyl-[protein] + 2-methylpropanoyl-CoA = N(6)-[(R)-S(8)-2-methylpropanoyldihydrolipoyl]-L-lysyl-[protein] + CoA. In addition to transferring the 2-methylpropanoyl group when acting on the oxoacid corresponding with valine, this activity also transfers the 3-methylbutanoyl and S-2-methylbutanoyl groups when acting on the oxo acids corresponding with leucine and isoleucine.

Genes annotated directly (1):
- ANIA_03639 (putative 2-oxo acid dehydrogenases acyltransferase): enables, IBA

Identifier: GO:0043754
Synonyms: dihydrolipoamide branched chain transacylase activity; enzyme-dihydrolipoyllysine:2-methylpropanoyl-CoA S-(2-methylpropanoyl)transferase activity
Parent terms: is a acyltransferase activity, transferring groups other than amino-acyl groups
